Organism: Danio rerio
Source: Gene Ontology annotations
Aspect: biological process
Evidence codes: IEA electronic annotation

Genes annotated directly (1):
- ndc80 (NDC80 kinetochore complex component): involved in, IEA

GO term: G2/MI transition of meiotic cell cycle
The cell cycle process in which a cell progresses from meiotic G2 phase to M phase of meiosis I.
Identifier: GO:0008315
Synonyms: meiotic cell cycle G2/MI phase transition; meiotic G2/MI phase transition; meiotic G2/MI transition
Parent terms: is a meiotic cell cycle phase transition; is a cell cycle G2/M phase transition; is a meiosis I cell cycle process
